# PMC9528985-supp Gr.276591.122 Supplemental Table S5.xlsx-Ash1L Down-Hgnc Symbol

Organism: Homo sapiens
Source: Enrichr library Rummagene signatures
Set type: gene sets mined from supplementary tables of open-access papers
Resource: https://rummagene.com/

Labelled down (236):
DHODH, NADSYN1, CSRP1, SBK3, DIO2, SCAPER, GPR137C, FOS, USP25, NIPSNAP3A, ACP1, COL4A5, JOSD1, PYCR1, FYRD1, CPLX2, GRIN2D, MYH9, EIF1AD, FAM241A, FZD2, MEAK7, CELF5, SMAD3, DBP,
PLXNB1, PARVG, ARPC4, AIDA, SEC31A, ATG4D, TRIOBP, MEAF6, SPACDR, MFGE8, NIPSNAP3B, MED8, SLC6A7, DAAM1, ACAA2, PYGB, EDARADD, CACNG3, THRSP, EGR1, TOM1, SRM, COX6B2, KIF3B, PPP1R18,
DYNLT3, YBX3, DPF2, SPTSSA, NAAA, LAP3, RIN2, EDNRB, RPS20, ITPRIPL1, ARC, VPS13D, TMEFF1, CPAP, RET, AIF1L, ALDH3A2, ATP1A2, RUFY2, TMEM248, MYORG, BNIP3L, GJA1, OPN3, FADS2,
NRP2, NHERF1, ELMO1, ARL4C, EPHA8, SSR3, ASRGL1, SPTLC1, RELN, CA5B, ASH1L, ASS1, ZNF180, CADPS2, HMGB3, RASSF7, NDRG2, MDC1, PRDX4, CREB3L1, FADS1, DDN, TPD52, PDPN, TMEM47,
CFAP20, CCNE1, MKNK2, FKBP1A, UBR7, THUMPD3, FAM167A, MSANTD3-TMEFF1, PDCD6, SLC7A3, BTG1, WWTR1, KCTD10, ARL4D, GUCY1B1, ISOC1, ECI2, FRZB, TMEM231, TGFBR1, MMD2, C1QTNF5, STK11IP, UHMK1, S1PR1,
RASSF3, H2AZ2, GNG5, RGS19, ENTPD2, GNG5B, NAA50, LRRC75B, EGR2, SMARCE1, MINPP1, APOE, SYT16, FAM185A, CCDC90B, AHNAK, LRRTM4, ACSF2, DSTN, ADHFE1, PFKFB3, GDPD1, ALG9, YTHDF1, PHGDH,
DNAI2, FZD1, EIF4G2, SFMBT2, UPP2, RPP40, PML, SLC9B2, MCM3, EDA2R, GRK6, USP28, IDH2, SLC39A1, DLX1, CCM2, LRRC59, S100A16, TXNL4B, CIART, EFEMP1, COX6A2, TIMP3, MYO5A, TSPAN18,
ADGRG1, RCN3, AMFR, HADHA, ATP1B1, NEFL, DPYSL3, SPAST, PLAAT3, ELOVL7, NR4A1, HMGB2, IGFBP5, NEK6, SCARA3, NRAS, ZDHHC23, SFRP1, AKNA, GLDC, STC2, SFT2D2, C2CD3, YJU2B, FGF11,
WNT7A, PDGFRB, DSE, CHCHD10, FSTL1, DUSP6, NFIL3, ANAPC16, MACF1, FCGRT, USF2, CYB5R1, RAB31, FKBP1C, NR2E1, TP53INP2, CCN1, PHYH, ABHD4, MFRP, LRRC57, NRBP2, SNAPIN, MYH14, RGS3,
CCDC6, RTN4IP1, FSTL5, APMAP, POLD1, HADH, ATP1A3, ARHGAP12, DDB1, LRP4, ALDH4A1

Study: PMC9528985
